Organism: Homo sapiens
Source: Enrichr library GO Biological Process 2026
Set type: genes annotated to a Gene Ontology biological process
Resource: http://www.geneontology.org/

Genes (105):
ADAM8 AKIRIN2 B2M C2 C3 C4A C4B C5 C6 C7 C8A C8B C8G C9 CCL5 CCR7 CD177 CD1D CD226 CD46 CD74 CD81 CFB CFP CPT1A
DDRGK1 DHX9 EIF2AK4 EREG F2RL1 FADD FCGR2B FPR2 GBP5 GPR151 GPR65 GSDME HLA-DMA HLA-DMB HLA-DOA HLA-DOB HLA-DPA1 HLA-DPB1 HLA-DQA1 HLA-DQA2 HLA-DQB1 HLA-DQB2 HLA-DRA HLA-DRB1 HLA-DRB3
HLA-DRB4 HLA-DRB5 HRG IFI35 IFNB1 IFNK IFNL1 IL10 IL12B IL12RB1 IL15 IL2 IL23A IL23R IL6ST ITGAM ITGB2 KARS1 KAT5 LGALS9 NLRP3 NMI NOD2 PCK1 PLA2G1B
PLSCR1 PLSCR2 POLR3B POLR3C POLR3D POLR3F POLR3G PTPRC PTPRJ PYCARD RALB RIOK3 RNF185 RSAD2 SASH3 SH2D1B SIRT1 SKAP1 SLC15A4 SPHK2 STX4 TASL TGFB2 TLR8 TNFSF4
TRIM56 XBP1 ZDHHC4 ZP3 ZP4

Gene set: Positive Regulation of Immune Response (GO:0050778)
